Gene set: MP_DISTENDED_CECUM
Species: Mus musculus
Database: MSigDB 2026.2.Mm, Mammalian Phenotype Ontology
Description: an expansion in the volume of the large sac at the ileum and large intestine junction, as by stretching or distention
Exact source: MP:0009480

Members (8):
Clmp, Gucy1b1, Kit, Lmna, Mlxipl, Slc5a1, Slc9a3, Tlx2
